Organism: Homo sapiens
Source: MSigDB 2026.2.Hs, GO cellular component

Members (10):
MTG2, COQ8A, COQ6, COQ3, GTPBP6, COQ7, COQ4, COQ5, GTPBP8, COQ2

Gene list: GOCC_EXTRINSIC_COMPONENT_OF_MITOCHONDRIAL_INNER_MEMBRANE
extrinsic component of mitochondrial inner membrane
Exact source: GO:0031314
